GOBP_ACTIVATION_INDUCED_CELL_DEATH_OF_T_CELLS
Homo sapiens, MSigDB 2026.2.Hs, GO biological process

activation-induced cell death of T cells

Exact source: GO:0006924

Members (6):
- AKT1 (AKT serine/threonine kinase 1)
- FADD (Fas associated via death domain)
- FAS (Fas cell surface death receptor)
- RIPK3 (receptor interacting serine/threonine kinase 3)
- SIVA1 (SIVA1 apoptosis inducing factor)
- TSC22D3 (TSC22 domain family member 3)
